Organism: Nakaseomyces glabratus CBS 138
Source: Gene Ontology annotations
Aspect: cellular component
Evidence codes: IEA electronic annotation

Genes annotated directly (1):
- CAGL0M00198g: located in, IEA

GO term: mitochondrial chromosome
A chromosome found in the mitochondrion of a eukaryotic cell.
Identifier: GO:0000262
Parent terms: is a chromosome; part of mitochondrial nucleoid
